Organism: Homo sapiens
Source: DGIdb

Targets (4):
- ALOX15 (arachidonate 15-lipoxygenase): DTC
- MAPT (microtubule associated protein tau): DTC
- CYP3A4 (cytochrome P450 family 3 subfamily A member 4): DTC
- VDR (vitamin D receptor): DTC

Compound: 4,4'-DIMETHOXYDALBERGIONE
